Organism: Schizosaccharomyces pombe
Source: PomBase single-locus phenotype annotations (part 2 of 2)

Genes whose perturbation gives this phenotype, continued:
- ppk18: ppk18delta (deletion, cell growth assay) PMID:37787768
- ctr4: ctr4delta (deletion, cell growth assay) PMID:37787768
- pgl1 (6-phosphogluconolactonase): pgl1delta (deletion, cell growth assay) PMID:37787768
- mpf1: mpf1delta (deletion, cell growth assay) PMID:37787768
- arp8: arp8delta (deletion, cell growth assay) PMID:37787768
- pgm2: pgm2delta (deletion, cell growth assay) PMID:37787768
- ppk30: ppk30delta (deletion, cell growth assay) PMID:37787768
- ade5: ade5delta (deletion, cell growth assay) PMID:37787768
- vps26: vps26delta (deletion, cell growth assay) PMID:37787768
- arg1: arg1delta (deletion, cell growth assay) PMID:37787768
- erf2: erf2delta (deletion, cell growth assay) PMID:37787768
- dbp7: dbp7delta (deletion, cell growth assay) PMID:37787768
- coa3: coa3delta (deletion, cell growth assay) PMID:37787768
- dip1: dip1delta (deletion, cell growth assay) PMID:37787768
- mks1: mks1delta (deletion, cell growth assay) PMID:37787768
- fim1: fim1delta (deletion, cell growth assay) PMID:37787768
- sdh2: sdh2delta (deletion, cell growth assay) PMID:37787768
- rps3002: rps3002delta (deletion, cell growth assay) PMID:37787768
- mek1: mek1delta (deletion, cell growth assay) PMID:37787768
- sif3: sif3delta (deletion, cell growth assay) PMID:37787768
- upf1: upf1delta (deletion, cell growth assay) PMID:37787768
- dip5: dip5delta (deletion, cell growth assay) PMID:37787768
- pka1: pka1delta (deletion, cell growth assay) PMID:37787768
- rpm1: rpm1delta (deletion, cell growth assay) PMID:37787768
- mug24: mug24delta (deletion, cell growth assay) PMID:37787768
- dph4: dph4delta (deletion, cell growth assay) PMID:37787768
- myo1: myo1delta (deletion, cell growth assay) PMID:37787768
- zrg17: zrg17delta (deletion, cell growth assay) PMID:37787768
- cgs2 (dual-specifity cAMP/cGMP phosphodiesterase Cgs2): cgs2delta (deletion, cell growth assay) PMID:37787768
- plb5: plb5delta (deletion, cell growth assay) PMID:37787768
- csn1: csn1delta (deletion, cell growth assay) PMID:37787768
- cul4: cul4delta (deletion, cell growth assay) PMID:37787768
- wwm3: wwm3delta (deletion, cell growth assay) PMID:37787768
- cox20: cox20delta (deletion, cell growth assay) PMID:37787768
- spp27: spp27delta (deletion, cell growth assay) PMID:37787768
- pof4: pof4delta (deletion, cell growth assay) PMID:37787768
- cph1: cph1delta (deletion, cell growth assay) PMID:37787768
- ubi1: ubi1delta (deletion, cell growth assay) PMID:37787768
- spe2: spe2delta (deletion, cell growth assay) PMID:37787768
- SPOM_SPBC2A9.14: SPBC2A9.14delta (deletion, cell growth assay) PMID:37787768
- swd1: swd1delta (deletion, cell growth assay) PMID:37787768
- ric1: ric1delta (deletion, cell growth assay) PMID:37787768
- tra1: tra1delta (deletion, cell growth assay) PMID:37787768
- SPOM_SPAC3H1.06C: SPAC3H1.06cdelta (deletion, cell growth assay) PMID:37787768
- mic19: mic19delta (deletion, cell growth assay) PMID:37787768
- pan6: pan6delta (deletion, cell growth assay) PMID:37787768
- coa1: coa1delta (deletion, cell growth assay) PMID:37787768
- SPOM_SPBC21B10.15: SPBC21B10.15delta (deletion, cell growth assay) PMID:37787768
- tho5: tho5delta (deletion, cell growth assay) PMID:37787768
- ogm4: ogm4delta (deletion, cell growth assay) PMID:37787768
- qcr9: qcr9delta (deletion, cell growth assay) PMID:37787768
- fex2: fex2delta (deletion, cell growth assay) PMID:37787768
- coq4: coq4delta (deletion, cell growth assay) PMID:37787768
- SPOM_SPCC330.07C: SPCC330.07cdelta (deletion, cell growth assay) PMID:37787768
- slr1 (RNA-binding protein): slr1delta (deletion, cell growth assay) PMID:37787768
- dph5: dph5delta (deletion, cell growth assay) PMID:37787768
- ggt2: ggt2delta (deletion, cell growth assay) PMID:37787768
- rlc1: rlc1delta (deletion, cell growth assay) PMID:37787768
- tup11: tup11delta (deletion, cell growth assay) PMID:37787768
- SPOM_SPCC1450.12: SPCC1450.12delta (deletion, cell growth assay) PMID:37787768
- deg1 (tRNA-pseudouridine synthase): deg1delta (deletion, cell growth assay) PMID:37787768
- his2: his2delta (deletion, cell growth assay) PMID:37787768
- his6: his6delta (deletion, cell growth assay) PMID:37787768
- sgo2: sgo2delta (deletion, cell growth assay) PMID:37787768
- git5: git5delta (deletion, cell growth assay) PMID:37787768
- rcf2: rcf2delta (deletion, cell growth assay) PMID:37787768
- for3: for3delta (deletion, cell growth assay) PMID:37787768
- ade7: ade7delta (deletion, cell growth assay) PMID:37787768
- ecl3: ecl3delta (deletion, cell growth assay) PMID:37787768
- efr3: efr3delta (deletion, cell growth assay) PMID:37787768
- fft3: fft3delta (deletion, cell growth assay) PMID:37787768
- pro2: pro2delta (deletion, cell growth assay) PMID:37787768
- atg101: atg101delta (deletion, cell growth assay) PMID:37787768
- SPOM_SPAC22F8.03C (uncharacterized protein): SPAC22F8.03cdelta (deletion, cell growth assay) PMID:37787768
- cys11: cys11delta (deletion, cell growth assay) PMID:37787768
- SPOM_SPAC1039.04: SPAC1039.04delta (deletion, cell growth assay) PMID:37787768
- rnc1: rnc1delta (deletion, cell growth assay) PMID:37787768
- SPOM_SPBC1271.07C: SPBC1271.07cdelta (deletion, cell growth assay) PMID:37787768
- SPOM_SPCC1235.18: SPCC1235.18delta (deletion, cell growth assay) PMID:37787768
- ppr5: ppr5delta (deletion, cell growth assay) PMID:37787768
- erp5: erp5delta (deletion, cell growth assay) PMID:37787768
- isp7: isp7delta (deletion, cell growth assay) PMID:37787768
- SPOM_SPBC18E5.08: SPBC18E5.08delta (deletion, cell growth assay) PMID:37787768
- SPOM_SPAC9.02C: SPAC9.02cdelta (deletion, cell growth assay) PMID:37787768
- alp7: alp7delta (deletion, cell growth assay) PMID:37787768
- mtq2: mtq2delta (deletion, cell growth assay) PMID:37787768
- crb2: crb2delta (deletion, cell growth assay) PMID:37787768
- gar2: gar2delta (deletion, cell growth assay) PMID:37787768
- gpx1: gpx1delta (deletion, cell growth assay) PMID:37787768
- arg12: arg12delta (deletion, cell growth assay) PMID:37787768
- pld1: pld1delta (deletion, cell growth assay) PMID:37787768
- lon1: lon1delta (deletion, cell growth assay) PMID:37787768
- php3: php3delta (deletion, cell growth assay) PMID:37787768
- bcs1 (iron-sulfur protein assembly ATPase): bcs1delta (deletion, cell growth assay) PMID:37787768
- bst1: bst1delta (deletion, cell growth assay) PMID:37787768
- SPOM_SPCC320.06: SPCC320.06delta (deletion, cell growth assay) PMID:37787768
- his5: his5delta (deletion, cell growth assay) PMID:37787768
- rad26: rad26delta (deletion, cell growth assay) PMID:37787768
- SPOM_SPAC27E2.01: SPAC27E2.01delta (deletion, cell growth assay) PMID:37787768
- ubi3: ubi3delta (deletion, cell growth assay) PMID:37787768
- rps802: rps802delta (deletion, cell growth assay) PMID:37787768
- svp26: svp26delta (deletion, cell growth assay) PMID:37787768
- maa1 (aspartate aminotransferase Maa1): maa1delta (deletion, cell growth assay) PMID:37787768
- abo1: abo1delta (deletion, cell growth assay) PMID:37787768
- atg4: atg4delta (deletion, cell growth assay) PMID:37787768
- rad17: rad17delta (deletion, cell growth assay) PMID:37787768
- git1: git1delta (deletion, cell growth assay) PMID:37787768
- gcn1: gcn1delta (deletion, cell growth assay) PMID:37787768
- frp1: frp1delta (deletion, cell growth assay) PMID:37787768
- rps1202 (40S ribosomal protein eS12): rps1202delta (deletion, cell growth assay) PMID:37787768
- cox13: cox13delta (deletion, cell growth assay) PMID:37787768
- ppr6: ppr6delta (deletion, cell growth assay) PMID:37787768
- bdf1: bdf1delta (deletion, cell growth assay) PMID:37787768
- gcn3: gcn3delta (deletion, cell growth assay) PMID:37787768
- pdc2: pdc2delta (deletion, cell growth assay) PMID:37787768
- dmc1: dmc1delta (deletion, cell growth assay) PMID:37787768
- ubr1: ubr1delta (deletion, cell growth assay) PMID:37787768
- SPOM_SPBC17A3.05C: SPBC17A3.05cdelta (deletion, cell growth assay) PMID:37787768
- upf3: upf3delta (deletion, cell growth assay) PMID:37787768
- mug57: mug57delta (deletion, cell growth assay) PMID:37787768
- mal1: mal1delta (deletion, cell growth assay) PMID:37787768
- rpl2001: rpl2001delta (deletion, cell growth assay) PMID:37787768
- SPOM_SPAC29B12.13: SPAC29B12.13delta (deletion, cell growth assay) PMID:37787768
- nas2: nas2delta (deletion, cell growth assay) PMID:37787768
- gef1: gef1delta (deletion, cell growth assay) PMID:37787768
- psd1: psd1delta (deletion, cell growth assay) PMID:37787768
- set10: set10delta (deletion, cell growth assay) PMID:37787768
- SPOM_SPAC23C4.09C: SPAC23C4.09cdelta (deletion, cell growth assay) PMID:37787768
- SPOM_SPAC2F3.16: SPAC2F3.16delta (deletion, cell growth assay) PMID:37787768
- mei3: mei3delta (deletion, cell growth assay) PMID:37787768
- arg6 (acetylglutamate synthase Arg6): arg6delta (deletion, cell growth assay) PMID:37787768
- SPOM_SPBC25B2.03: SPBC25B2.03delta (deletion, cell growth assay) PMID:37787768
- SPOM_SPBC30D10.05C: nre1delta (deletion, cell growth assay) PMID:37787768
- rex1: rex1delta (deletion, cell growth assay) PMID:37787768
- ubp14: ubp14delta (deletion, cell growth assay) PMID:37787768
- nrm1: nrm1delta (deletion, cell growth assay) PMID:37787768
- pan5: pan5delta (deletion, cell growth assay) PMID:37787768
- ach1: ach1delta (deletion, cell growth assay) PMID:37787768
- tyw1: tyw1delta (deletion, cell growth assay) PMID:37787768
- vps45: vps45delta (deletion, cell growth assay) PMID:37787768
- emc6 (protein Emc6): emc6delta (deletion, cell growth assay) PMID:37787768
- sdh3: sdh3delta (deletion, cell growth assay) PMID:37787768
- SPOM_SPBC25B2.10: cru1delta (deletion, cell growth assay) PMID:37787768
- SPOM_SPAC4G9.19 (DNAJB family protein): SPAC4G9.19delta (deletion, cell growth assay) PMID:37787768
- npp106: npp106delta (deletion, cell growth assay) PMID:37787768
- itr1: itr1delta (deletion, cell growth assay) PMID:37787768
- ies6: ies6delta (deletion, cell growth assay) PMID:37787768
- thf1: thf1delta (deletion, cell growth assay) PMID:37787768
- atg1803: atg1803delta (deletion, cell growth assay) PMID:37787768
- iwr1: iwr1delta (deletion, cell growth assay) PMID:37787768
- spn6: spn6delta (deletion, cell growth assay) PMID:37787768
- clp1 (Cdc14 family protein phosphatase Clp1): clp1delta (deletion, cell growth assay) PMID:37787768
- gma12: gma12delta (deletion, cell growth assay) PMID:37787768
- pabp: pabpdelta (deletion, cell growth assay) PMID:37787768
- ifh1: crf1delta (deletion, cell growth assay) PMID:37787768
- ear1: ear1delta (deletion, cell growth assay) PMID:37787768
- SPOM_SPBC23G7.10C: SPBC23G7.10cdelta (deletion, cell growth assay) PMID:37787768
- stc1: stc1delta (deletion, cell growth assay) PMID:37787768
- SPOM_SPAC27E2.03C: ola1delta (deletion, cell growth assay) PMID:37787768
- pph3: pph3delta (deletion, cell growth assay) PMID:37787768
- cue2: cue2delta (deletion, cell growth assay) PMID:37787768
- psy2: psy2delta (deletion, cell growth assay) PMID:37787768
- mmb1: mmb1delta (deletion, cell growth assay) PMID:37787768
- sim3: sim3delta (deletion, cell growth assay) PMID:37787768
- imt3: imt3delta (deletion, cell growth assay) PMID:37787768
- agn1 (cell wall glucan endo-1,3-alpha-glucosidase Agn1): agn1delta (deletion, cell growth assay) PMID:37787768
- hsr1: hsr1delta (deletion, cell growth assay) PMID:37787768
- sdc1: sdc1delta (deletion, cell growth assay) PMID:37787768
- dph2: dph2delta (deletion, cell growth assay) PMID:37787768
- alg3 (dolichol-P-Man-dependent alpha(1-3) mannosyltransferase Alg3): alg3delta (deletion, cell growth assay) PMID:37787768
- SPOM_SPBC18E5.09C: SPBC18E5.09cdelta (deletion, cell growth assay) PMID:37787768
- SPOM_SPAC922.04: SPAC922.04delta (deletion, cell growth assay) PMID:37787768
- rxt2: rxt2delta (deletion, cell growth assay) PMID:37787768
- pet2: pet2delta (deletion, cell growth assay) PMID:37787768
- SPOM_SPAC2H10.01 (transcription factor): SPAC2H10.01delta (deletion, cell growth assay) PMID:37787768
- fra3: fra3delta (deletion, cell growth assay) PMID:37787768
- rsc4: rsc4delta (deletion, cell growth assay) PMID:37787768
- sul1: sul1delta (deletion, cell growth assay) PMID:37787768
- pfl8: pfl8delta (deletion, cell growth assay) PMID:37787768
- kap111: kap111delta (deletion, cell growth assay) PMID:37787768
- rep2: rep2delta (deletion, cell growth assay) PMID:37787768
- isp3: isp3delta (deletion, cell growth assay) PMID:37787768
- elp5: elp5delta (deletion, cell growth assay) PMID:37787768
- mug98: mug98delta (deletion, cell growth assay) PMID:37787768
- ssr4: ssr4delta (deletion, cell growth assay) PMID:37787768
- SPOM_SPBP23A10.11C: SPBP23A10.11cdelta (deletion, cell growth assay) PMID:37787768
- imp2: imp2delta (deletion, cell growth assay) PMID:37787768
- coq6: coq6delta (deletion, cell growth assay) PMID:37787768
- mid1: mid1delta (deletion, cell growth assay) PMID:37787768
- fit1: fit1delta (deletion, cell growth assay) PMID:37787768
- msc1: msc1delta (deletion, cell growth assay) PMID:37787768
- tsc2: tsc2delta (deletion, cell growth assay) PMID:37787768
- elp4: elp4delta (deletion, cell growth assay) PMID:37787768
- lsk1: lsk1delta (deletion, cell growth assay) PMID:37787768
- asp1: asp1delta (deletion, cell growth assay) PMID:37787768
- mss116 (ATP-dependent RNA helicase Mss116): mss116delta (deletion, cell growth assay) PMID:37787768
- fsf1: fsf1delta (deletion, cell growth assay) PMID:37787768
- ilv3: ilv3delta (deletion, cell growth assay) PMID:37787768
- psg2: psg2delta (deletion, cell growth assay) PMID:37787768
- uge1: uge1delta (deletion, cell growth assay) PMID:37787768
- exo1: exo1delta (deletion, cell growth assay) PMID:37787768
- SPOM_SPAC3F10.12C: SPAC3F10.12cdelta (deletion, cell growth assay) PMID:37787768
- SPOM_SPAC683.03: SPAC683.03delta (deletion, cell growth assay) PMID:37787768
- wwm1: wwm1delta (deletion, cell growth assay) PMID:37787768
- SPOM_SPAC23A1.14C: SPAC23A1.14cdelta (deletion, cell growth assay) PMID:37787768
- alg8: alg8delta (deletion, cell growth assay) PMID:37787768
- srb11: srb11delta (deletion, cell growth assay) PMID:37787768
- avt5: avt5delta (deletion, cell growth assay) PMID:37787768
- rsc1: rsc1delta (deletion, cell growth assay) PMID:37787768
- snf5 (SWI/SNF complex subunit Snf5): snf5delta (deletion, cell growth assay) PMID:37787768
- SPOM_SPAC694.04C (uncharacterized protein): myg1delta (deletion, cell growth assay) PMID:37787768
- hrd1: hrd1delta (deletion, cell growth assay) PMID:37787768
- mug150: mug150delta (deletion, cell growth assay) PMID:37787768
- puf1 (RNA-binding protein): puf1delta (deletion, cell growth assay) PMID:37787768
- SPOM_SPAC343.21: SPAC343.21delta (deletion, cell growth assay) PMID:37787768
- hom6: hom6delta (deletion, cell growth assay) PMID:37787768
- rad57 (DNA recombination mediator, RecA family ATPase Rad57/Rhp57): rad57delta (deletion, cell growth assay) PMID:37787768
- pus7: pus7delta (deletion, cell growth assay) PMID:37787768
- lam2: lam2delta (deletion, cell growth assay) PMID:37787768
- gal7: gal7delta (deletion, cell growth assay) PMID:37787768
- gyp3: gyp3delta (deletion, cell growth assay) PMID:37787768
- fex1: fex1delta (deletion, cell growth assay) PMID:37787768
- SPOM_SPAC3F10.16C: SPAC3F10.16cdelta (deletion, cell growth assay) PMID:37787768
- SPOM_SPCC126.12: SPCC126.12delta (deletion, cell growth assay) PMID:37787768
- rns1: rns1delta (deletion, cell growth assay) PMID:37787768
- aha1: aha1delta (deletion, cell growth assay) PMID:37787768
- set3: set3delta (deletion, cell growth assay) PMID:37787768
- gpp74: gpp74delta (deletion, cell growth assay) PMID:37787768
- rps2201: rps2201delta (deletion, cell growth assay) PMID:37787768
- vma21: vma21delta (deletion, cell growth assay) PMID:37787768
- SPOM_SPCC1739.08C: SPCC1739.08cdelta (deletion, cell growth assay) PMID:37787768
- eap1: eap1delta (deletion, cell growth assay) PMID:37787768
- rhp41: rhp41delta (deletion, cell growth assay) PMID:37787768
- pro1: pro1delta (deletion, cell growth assay) PMID:37787768
- SPOM_SPAC644.09: SPAC644.09delta (deletion, cell growth assay) PMID:37787768
- ste24: ste24delta (deletion, cell growth assay) PMID:37787768
- swc3: swc3delta (deletion, cell growth assay) PMID:37787768
- ubx2: ubx2delta (deletion, cell growth assay) PMID:37787768
- SPOM_SPAC8E11.10 (sorbose reductase): SPAC8E11.10delta (deletion, cell growth assay) PMID:37787768
- pcf1 (histone H3-H4 chaperone, CAF assembly factor (CAF-1) complex subunit A Pcf1): pcf1delta (deletion, cell growth assay) PMID:37787768
- cyc1: cyc1delta (deletion, cell growth assay) PMID:37787768
- rpn1302: rpn1302delta (deletion, cell growth assay) PMID:37787768
- gep3: gep3delta (deletion, cell growth assay) PMID:37787768
- lsm1: lsm1delta (deletion, cell growth assay) PMID:37787768
- ucp6: ucp6delta (deletion, cell growth assay) PMID:37787768
- mmp2 (endopeptidase catalytic subunit): mmp2delta (deletion, cell growth assay) PMID:37787768
- SPOM_SPAC1F12.06C: SPAC1F12.06cdelta (deletion, cell growth assay) PMID:37787768
- rpl1202: rpl1202delta (deletion, cell growth assay) PMID:37787768
- SPOM_SPCC825.01: SPCC825.01delta (deletion, cell growth assay) PMID:37787768
- wis1 (mitogen-activated protein kinase kinase Wis1): wis1delta (deletion, cell growth assay) PMID:37787768
- sdh8: sdh8delta (deletion, cell growth assay) PMID:37787768
- sgp1: sgp1delta (deletion, cell growth assay) PMID:37787768
- SPOM_SPBC428.10: SPBC428.10delta (deletion, cell growth assay) PMID:37787768
- mug15: mug15delta (deletion, cell growth assay) PMID:37787768
- prm1: prm1delta (deletion, cell growth assay) PMID:37787768
- dnt1: dnt1delta (deletion, cell growth assay) PMID:37787768
- brl1: brl1delta (deletion, cell growth assay) PMID:37787768
- etf1: etf1delta (deletion, cell growth assay) PMID:37787768
- cwf14: cwf14delta (deletion, cell growth assay) PMID:37787768
- rnh203: rnh203delta (deletion, cell growth assay) PMID:37787768
- SPOM_SPBC1604.16C (G-patch type RNA-binding protein): SPBC1604.16cdelta (deletion, cell growth assay) PMID:37787768
- pus2: pus2delta (deletion, cell growth assay) PMID:37787768
- otg1: otg1delta (deletion, cell growth assay) PMID:37787768
- sro7 (Lgl family protein): sro7delta (deletion, cell growth assay) PMID:37787768
- mrs3: mrs3delta (deletion, cell growth assay) PMID:37787768
- clr3: clr3delta (deletion, cell growth assay) PMID:37787768
- mbx1: mbx1delta (deletion, cell growth assay) PMID:37787768
- atf1: atf1delta (deletion, cell growth assay) PMID:37787768
- meu22: meu22delta (deletion, cell growth assay) PMID:37787768
- csc4: csc4delta (deletion, cell growth assay) PMID:37787768
- nrk1: nrk1delta (deletion, cell growth assay) PMID:37787768
- rec11: rec11delta (deletion, cell growth assay) PMID:37787768
- pet117 (Pet117 cytochrome c oxidase assemby protein): pet117delta (deletion, cell growth assay) PMID:37787768
- fhn1: fhn1delta (deletion, cell growth assay) PMID:37787768
- cgi121: cgi121delta (deletion, cell growth assay) PMID:37787768
- pmp3: pmp3delta (deletion, cell growth assay) PMID:37787768
- met1: met1delta (deletion, cell growth assay) PMID:37787768
- atg9: atg9delta (deletion, cell growth assay) PMID:37787768
- spc2: spc2delta (deletion, cell growth assay) PMID:37787768
- sif2: sif2delta (deletion, cell growth assay) PMID:37787768

Phenotype: decreased cell population growth on glutamate nitrogen source
A vegetative cell population growth phenotype in which cell growth is decreased relative to normal in a medium containing L-glutamate as the nitrogen source.
Identifier: FYPO:0009053
Synonyms: decreased vegetative cell growth on glutamate nitrogen source
Parent terms: is a decreased vegetative cell population growth
